Gene set: PIP2(16:2(9Z,12Z)/16:0)
Species: Homo sapiens
Database: Harmonizome dataset HMDB Metabolites of Enzymes
Link: http://www.hmdb.ca/metabolites/HMDB10056
Set type: metabolite
Association: protein-metabolite associations by manual literature curation
Measurement: association by literature curation

Genes (80):
PISD, PIGC, ATP11A, INPPL1, PITPNB, PLTP, PITPNM1, PLCZ1, ATP8B3, TPTE2, PLCXD2, PITPNM2, PITPNC1, PIGS, ATP8B2, PIGB, PLCB3, PIGH, PLCD4, PIGF, PLCG1, PIGY, PLSCR2, PLCE1, ATP9A,
PTDSS1, PIK3CB, PIGA, PTEN, PLCH2, PIGT, PTDSS2, PIGU, PLCXD1, PLA1A, PITPNM3, PLSCR5, CAVIN2, ATP8B1, PIK3CD, PLCB4, ATP8B4, ATP8A2, PLCB2, PIGX, PIGN, PLSCR4, PIK3C3, PLSCR1, ATP10B,
PIGW, PLCB1, PITPNA, PIGO, PIP4P1, ASAP1, PLEKHA8, PREX1, PIK3CG, PLSCR3, PIGQ, PIGG, PLCD3, PIGM, ATP10A, ACAP1, ATP11C, PIGZ, PIGL, PLCH1, PLCD1, PIGV, PLCG2, ATP10D, PIK3CA,
INPP5D, ATP8A1, PIP4P2, ATP11B, PLCXD3
